Organism: Homo sapiens
Source: ChEA3 tissue library, pancreas
Content: genes co-expressed with the factor in samples of this tissue

Co-expressed genes (300):
HCFC2, FNDC3A, ZBTB41, RAB3GAP1, GOPC, ZDHHC21, PAM, LMBRD2, KLHDC10, RAB3GAP2, EDEM3, FAM47E-STBD1, CPNE3, ARFIP1, TRIM23, EFR3A, IGIP, RAB9B, CNTN1, SKIC3, CASD1, MGAT4A, ATP6V1A, ZDHHC2, SACM1L,
VPS41, CPO, PREPL, ETNK1, CLCN3, PKMP3, ATP10D, CPE, PPP4R3B, NUDT12, UBR1, TSPYL5, CHM, ZNF322, SCAMP1, APPBP2, GLS, NSF, KBTBD6, ENPP4, DIRAS2, SLC7A2, ZNF252P, NBEA, SLC30A8,
SEC22B, ZBED8, SCG2, MED23, FOCAD, DNAJC6, UBR3, COPB2, MBOAT4, ZNF81, PPP1CB, WASHC4, LIG4, ELP1, KIDINS220, USO1, ATF2, CPD, SERINC3, SLC4A10, PRKAR1A, CREBL2, ABCD3, KLHL2, LNPK,
FAM135A, RPRD1A, AKAP11, HEATR5B, PJA2, WDR47, KBTBD7, THNSL1, TMEM260, ZMYND11, RDH11, GPR148, ZFP62, PLCXD3, GPR158, MSANTD4, SYT4, PABPC1P4, BBS7, MTMR6, ANO5, ATP6V1B2, FAN1, RP11-553K23.2, NPTN,
LRP11, GPRASP3, VWA5A, IL36R, MANEA, PNMA2, SCARB2, METTL14, ZNF24, MEI4, TMEM263, MTMR7, ZZZ3, PCSK1, RIC8B, ZNF572, SRBD1, SIK2, ACLY, GZF1, MEGF9, HOOK1, CHRNB2, PAK3, APH1B,
TAPT1, STXBP5, DYRK3, PAPSS2, ARFGEF2, SMAD4, GLRA3, SH3GL2, AP5M1, NRCAM, SNX13, ATP9A, PAFAH1B1, RP11-554D14.2, ZNF189, NOL4, SOCS4, ERO1B, CHGB, RP11-554D14.4, ZFYVE9, UBE2W, RP11-407N17.3, PDE4DIP, RRM2B,
MAP3K15, NLGN1, EXOC2, TUSC3, CNTN5, ALDH9A1, GFPT1, LYSMD3, DCTN4, RANBP2, RANBP6, NECAP1, ZBTB6, CD99L2, TMOD2, KIAA0319, PPP3CB, EXD2, BTRC, UFL1, ATP8A1, SLC38A4, GCG, GPR27, ABCB1,
KLHL41, MON2, ATP7A, BBS10, NAP1L2, ZNF491, SSTR3, WI2-1896O14.1, PARM1, TOM1L1, NEBL, ANKRD34C, C14orf132, PDK4, IFT46, SPART, CLTC, HSD17B4, CHUK, CEPT1, TRAPPC8, WDR5B, EML5, CYB561D1, TVP23C-CDRT4,
ARL6, G3BP2, TMEM170B, ZNF175, CLCN4, CSTF2T, SLC16A9, AC011330.5, SLC25A12, SLC39A9, SYT13, GRK3, ACVR1C, SNAP91, ZNF25, AFTPH, PIGN, ZHX1, GRIA2, C6orf89, ZNF468, OR6E1P, SLC17A5, ENPP2, GCNT4,
AMIGO1, CTNNA2, SLC22A15, PPM1E, SERINC1, CYP2U1, ZNF181, ALDH1A1, GPRASP1, PEG3, RP11-724O16.1, BCL2L2, LNPEP, SYT11, ITFG1, TMED8, GCC1, POLR2B, NR3C2, TMED10, HS6ST3, IFIT5, ZNF781, COPA, FBXO38,
CD46, NR3C1, CLOCK, CLIP4, CERS6, PLCL2, ARL15, GPR119, TRIQK, RP11-835E18.4, TVP23B, LMAN1, ANKRD46, ZBTB38, SLC2A13, SLC39A6, ZNF304, SEC23B, FBXL4, ZNF510, VPS54, DENND4C, HMGCLL1, SRP54, RCAN3,
KLHL9, ZFP28, UNC13A, FPGT, SLC9A6, CSRNP3, TM4SF4, AKAIN1, EXOC5, PEX12, GPR180, BMI1, TMX2P1, GRSF1, ZNF654, DIP2B, HECTD2, GPD1L, DENND11, SLC17A6, MFAP3, HSD3BP5, VWDE, NECTIN3, DMXL1

Transcription factor: ZNF132 (zinc finger protein 132)
